Organism: Mus musculus
Source: Rat Genome Database disease ontology annotations
Evidence codes: IAGP association of genotype and phenotype; ISO sequence orthology

Genes annotated directly (23):
- Maoa (monoamine oxidase A): ISO from CTD PMID:22569243
- Sdhd (succinate dehydrogenase complex, subunit D, integral membrane protein): ISO from ClinVar PMID:11343322
- Maob (monoamine oxidase B): ISO from CTD PMID:22569243
- Vhl (von Hippel-Lindau tumor suppressor): ISO from OMIM; ISO from ClinVar PMID:10102622; ISO PMID:12500216; 1 more
- L1cam (L1 cell adhesion molecule): ISO PMID:20937862
- Epas1 (endothelial PAS domain protein 1): ISO from ClinVar PMID:22931260
- Kmt2d (lysine (K)-specific methyltransferase 2D): ISO from ClinVar PMID:18414213
- Chga (chromogranin A): ISO from CTD PMID:11116123 | disease progression, ISO PMID:2189303
- Th (tyrosine hydroxylase): ISO from CTD PMID:22569243
- Gdnf (glial cell line derived neurotrophic factor): ISO from CTD PMID:9215674
- Ret (ret proto-oncogene): IAGP from MouseDO; ISO from OMIM; ISO from ClinVar PMID:10076558; 6 more
- Tmem127 (transmembrane protein 127): ISO from ClinVar PMID:17576681; ISO from CTD PMID:20154675 | susceptibility, ISO from OMIM
- Cdkn1b (cyclin dependent kinase inhibitor 1B): ISO PMID:12036912
- Kif1b (kinesin family member 1B): ISO from CTD; ISO from ClinVar PMID:18334619
- Hsd17b10 (hydroxysteroid (17-beta) dehydrogenase 10): ISO PMID:25879199
- Sdha (succinate dehydrogenase complex, subunit A, flavoprotein (Fp)): ISO from ClinVar PMID:16199547
- Comt (catechol-O-methyltransferase): ISO from CTD PMID:22569243
- Ddc (dopa decarboxylase): ISO from CTD PMID:22569243
- Max (Max protein): ISO from OMIM; ISO from ClinVar PMID:1459463; ISO from CTD PMID:21685915
- Dbh (dopamine beta hydroxylase): ISO from CTD PMID:22569243
- Dmbt1 (deleted in malignant brain tumors 1): ISO PMID:17102098
- Nf1 (neurofibromin 1): ISO from CTD PMID:11151443
- Sdhb (succinate dehydrogenase complex, subunit B, iron sulfur (Ip)): ISO from ClinVar PMID:11404820; ISO PMID:11404820

Further genes annotated to more specific terms (67):
- Birc2 (baculoviral IAP repeat-containing 2)
- Cdk5rap2 (CDK5 regulatory subunit associated protein 2)
- Bap1 (Brca1 associated protein 1)
- Cstf1 (cleavage stimulation factor, 3' pre-RNA, subunit 1)
- Vsig4 (V-set and immunoglobulin domain containing 4)
- Pex3 (peroxisomal biogenesis factor 3)
- Mir34c (microRNA 34c)
- Riok1 (RIO kinase 1)
- Ccdc30 (coiled-coil domain containing 30)
- Prkar1a (protein kinase, cAMP dependent regulatory, type I, alpha)
- Cdk5rap3 (CDK5 regulatory subunit associated protein 3)
- Vezt (vezatin, adherens junctions transmembrane protein)
- Afg3l2 (AFG3-like AAA ATPase 2)
- Eif3e (eukaryotic translation initiation factor 3, subunit E)
- Hsp90aa1 (heat shock protein 90, alpha (cytosolic), class A member 1)
- 2310030G06Rik (RIKEN cDNA 2310030G06 gene)
- Ddx19a (DEAD box helicase 19a)
- Gmpr (guanosine monophosphate reductase)
- B9d1 (B9 protein domain 1)
- Mir34b (microRNA 34b)
- Trp53bp1 (transformation related protein 53 binding protein 1)
- Csde1 (cold shock domain containing E1, RNA binding)
- Cacna1d (calcium channel, voltage-dependent, L type, alpha 1D subunit)
- Apeh (acylpeptide hydrolase)
- Tmem208 (transmembrane protein 208)
- Cox15 (cytochrome c oxidase assembly protein 15)
- Hes1 (hes family bHLH transcription factor 1)
- Sdhaf2 (succinate dehydrogenase complex assembly factor 2)
- Rars2 (arginyl-tRNA synthetase 2, mitochondrial)
- Mier2 (MIER family member 2)
- Ptk6 (PTK6 protein tyrosine kinase 6)
- Als2 (alsin Rho guanine nucleotide exchange factor)
- Pou2f1 (POU domain, class 2, transcription factor 1)
- Fem1b (fem 1 homolog b)
- Pip4k2b (phosphatidylinositol-5-phosphate 4-kinase, type II, beta)
- Phc3 (polyhomeotic 3)
- Zmynd11 (zinc finger, MYND domain containing 11)
- Enox2 (ecto-NOX disulfide-thiol exchanger 2)
- Tfr2 (transferrin receptor 2)
- Cdc27 (cell division cycle 27)
- Cartpt (CART prepropeptide)
- Usp9x (ubiquitin specific peptidase 9, X chromosome)
- Rsrc2 (arginine/serine-rich coiled-coil 2)
- Slc25a11 (solute carrier family 25 (mitochondrial carrier oxoglutarate carrier), member 11)
- Pcyox1 (prenylcysteine oxidase 1)
- Ptprd (protein tyrosine phosphatase receptor type D)
- Ide (insulin degrading enzyme)
- Tsga13 (testis specific gene A13)
- Sstr2 (somatostatin receptor 2)
- Trim31 (tripartite motif-containing 31)
- Stk40 (serine/threonine kinase 40)
- Nsmce4a (NSE4 homolog A, SMC5-SMC6 complex component)
- Pik3c2a (phosphatidylinositol-4-phosphate 3-kinase catalytic subunit type 2 alpha)
- Coa8 (cytochrome c oxidase assembly factor 8)
- Sirt6 (sirtuin 6)
- Psme4 (proteasome (prosome, macropain) activator subunit 4)
- Sdhc (succinate dehydrogenase complex, subunit C, integral membrane protein)
- Xpot (exportin, tRNA (nuclear export receptor for tRNAs))
- Vegfa (vascular endothelial growth factor A)
- Riox2 (ribosomal oxygenase 2)
- Malt1 (MALT1 paracaspase)
- Dlst (dihydrolipoamide S-succinyltransferase)
- Ganab (alpha glucosidase 2 alpha neutral subunit)
- Tsga10 (testis specific 10)
- Samd15 (sterile alpha motif domain containing 15)
- Mtm1 (X-linked myotubular myopathy gene 1)
- Naip2 (NLR family, apoptosis inhibitory protein 2)

Disease: pheochromocytoma
An endocrine organ benign neoplasm that arises within the adrenal medulla, releasing epinephrines and norepinephrines hormones that cause either episodic or persistent high blood pressure.
Identifier: DOID:0050771
Synonyms: phaeochromocytoma; pheochromocytomas
Parent terms: is a endocrine organ benign neoplasm
Child terms with annotated genes: paraganglioma (75)
